Organism: Homo sapiens
Source: DisGeNET, all sources
Class: Finding

Score 0.1 to 0.3 (8):
FUCA1, GUSB, IDUA, NAGLU, PIK3C2A, RMRP, GNPTAB, SUMF1

Disease: Mucopolysacchariduria
UMLS: C4024726
